NKX6-3 (NK6 homeobox 3)
Homo sapiens, ChEA3 tissue library, innate immunity

Content: genes co-expressed with the factor in samples of this tissue

Co-expressed genes (300):
AC144838.2, PRELID1P2, RP11-393N4.1, RPL5P21, MTND4P1, RP11-154D9.1, RP11-15J23.1, AC092601.1, PEX12P1, RNF138P2, OR1D2, MTND5P3, CYP2A13, OR6C64P, RP11-155N3.4, SMR3A, MTCO2P8, KRTAP11-1, RP11-690C23.3, KRT127P, RP11-33E15.1, MTCYBP1, OR2M2, OR2G6, SPATA31D2P,
AC004911.2, OR51C4P, OR4N5, RCC2P5, OR7E85P, PRSS45P, RPL31P60, PPP1R10P1, RP11-434C1.5, AC018880.1, BRWD1P2, KRTAP10-3, LRRC52, WFDC6, TAS2R16, OR5AZ1P, OR13D2P, GSTA11P, CH17-248H7.3, OR8B4, OR7E163P, RP11-305F5.2, MTND4P27, LCE6A, RP11-464I4.1,
OR51J1, RP11-24P24.1, E2F4P1, KRTAP10-2, RP11-336N8.2, AC073072.6, OR2T27, AC097499.2, NPAP1P6, MTCO1P8, MTCYBP15, DEFB110, MTCO2P25, OR51H2P, OR10J7P, POM121L2, RP13-278H16.2, YRDCP3, AC010967.1, RP5-905H7.7, MTCO1P45, RP11-136I13.2, DEFB121, OR8B1P, WIZP1,
DGAT2L6, TRAV9-1, ENPP7P3, MTND4P22, OR51A2, RP11-288D15.1, USP17L6P, CDK2AP2P2, MTCYBP29, FAUP2, MTND1P27, MTCO3P10, RP11-1003J3.1, HSPE1P14, RP11-983C2.1, RP11-736K12.1, HDGFL1, GARIN6, RP11-2G17.1, MTND4P29, OR51A4, RP13-526J3.1, OR2AP1, AC009310.1, CYP2A6,
OR10D5P, RP11-89A16.1, AP000435.3, MTCO3P38, MTCYBP16, MTND4P33, CYP4F24P, NXPE4, ACTG1P13, MTND6P2, MTCYBP5, PCNPP2, OR52Z1, MTCO2P6, AC005794.1, RP11-326I11.1, AC007274.2, RP11-380D15.2, MTCYBP24, ZNF734P, ALG3P1, OR10A4, RP11-140I16.2, RP11-5P18.11, CTD-2613O8.1,
OR2M4, TRIM64FP, MTND5P27, OR52H1, AADACL4, MTCO2P7, MTATP6P14, RP11-382F24.1, OR52J3, AC018717.2, OR52E5, VN1R68P, PHB1P17, CTD-2089O24.2, AC016991.1, CEACAMP9, RP11-74D3.2, SLC6A5, LELP1, RP11-454K7.2, OR10W1, CUX2P1, MTCO1P48, AC004866.3, RP4-666O22.3,
OPN5, KB-1433G4.1, GABRB2, AC073464.6, NOTCH2P1, FAM197Y4, SPATA31D5P, IGHVIII-13-1, PRR30, MTND5P24, OR7E5P, RP11-200A13.1, RP11-375A20.1, OR6N1, RCBTB2P1, DEFB128, DEFB106B, RP5-926E3.1, OR9G2P, RP11-338I24.1, OR2G1P, RP11-281H11.2, RP11-696F10.1, C4orf51, AC010154.2,
CRYGN, RP11-812E19.13, KLK5, RP11-629O19.1, RP11-12D5.4, CSN2, RP11-226P1.1, MYCLP1, OR11H3P, OR3A4P, OR6C5P, CABS1, MTND4P8, GMNC, MTCO3P9, WASF1P1, RP11-341A22.1, OR51P1P, MRPL2P1, KLK8, TSPY10, TENT5D, RPL18AP2, HNRNPDLP2, OR7E31P,
AC007875.2, RP11-157F24.1, MTND2P18, RP11-960H2.2, AC011998.4, CACNA1S, MTCYBP7, TMCO5A, AMTN, USH1C, OR2L8, HNRNPA1P31, RPS15AP34, RP11-282M16.1, RP11-790I12.3, OR9L1P, MTCO1P47, RP1-92C4.1, OR51F4P, RP11-113C12.4, RP1-43O17.1, AC009947.2, IGKV3OR22-2, CYP4A26P, UGT1A5,
OR5BH1P, USP9YP12, LSM1P2, RP11-956A19.1, OR8A1, ZNF804B, C8A, RP11-395C17.1, CIR1P1, GABRP, NENFP3, ZNF519P3, CCER1, MTND5P6, MTCO3P31, IQCF6, RP11-147B8.4, MTATP6P4, AC093166.3, TUBAP1, RP11-810K23.10, RP11-656A10.1, DUX4L52, MUC13, CST2P1,
MTND5P30, MTND5P13, OR10H4, WFDC9, OR2F1, OR2AT4, OR11H2, AC092570.4, KRTAP10-12, BCL9P1, KRT9, USP17L16P, GS1-590J6.2, RPS4XP18, MUC16, MTND4P21, RP5-824H1.1, KRTAP2-4, HTR1A, OR9Q2, HTR1B, RP11-296C13.1, RAB28P4, ADGRG4, AC009237.6,
MTCO2P18, RP11-104D21.2, PYHIN5P, OR52L1, MTND5P17, FECHP1, DDX6P1, MTATP6P9, BPIFB3, RP11-294C11.7, LL22NC03-102D1.16, RP11-463J7.1, CDY12P, CDY13P, RP11-25L5.2, CSTP2, MTND3P3, AC007322.1, OR51F2, ASB5, RP11-144G6.13, RP11-457I16.4, APCS, GAMTP2, SPAG11A
